mRNA catabolic process
Candida dubliniensis CD36, Gene Ontology annotations

The chemical reactions and pathways resulting in the breakdown of mRNA, messenger RNA, which is responsible for carrying the coded genetic 'message', transcribed from DNA, to sites of protein assembly at the ribosomes.

Identifier: GO:0006402
Synonyms: mRNA breakdown; mRNA catabolism; mRNA degradation
Parent terms: is a RNA catabolic process; is a negative regulation of gene expression; is a mRNA metabolic process
Child terms with annotated genes: nuclear-transcribed mRNA catabolic process (12)
Aspect: biological process
Evidence codes: IEA electronic annotation

Genes annotated directly (1):
- CD36_73530 (CCR4-NOT core subunit): acts upstream of or within, IEA

Further genes annotated to more specific terms (11):
CD36_03170, CD36_11150, CD36_11570, CD36_28180, CD36_41980, CD36_70460, CD36_72250, DCP2, PAPalpha, RAT1, RRP6
